Gene set: caspases
Species: Homo sapiens
Database: Harmonizome dataset GeneRIF Biological Term Annotations
Set type: biological term
Association: gene-biological term associations from literature-supported statements describing functions of genes
Measurement: association by literature curation

Genes (125):
CTNNB1, CASP3, CASP2, DSG2, TP63, TP53, IL17A, TICAM1, FAS, PTPN12, BAK1, PAWR, RASA1, NUP98, DEDD, TNF, AFP, POLR2A, STK24, BCL2, DEDD2, MRPL41, CASP8, TNFRSF10A, OPA1,
PYCARD, ITGB4, PARP1, PANX1, HTATIP2, XIAP, BECN1, DGCR8, MAPK14, IL1B, CASP1, ERBB2, IL1RN, NLRP1, CD80, IKBKG, GFAP, SERPINB9, SLC4A1, NOTCH1, H2AX, RB1, SCRIB, BCL2L11, PSEN2,
CAPN1, MMP2, CASP9, MMP9, CASP5, PMAIP1, ATP1A1, CHEK2, RIPK1, SALL4, KRT8, PRKN, HOXA5, PLD1, PIK3CG, LETM1, IGF1, CASP14, HDAC4, BIRC5, BIRC3, BAX, MAVS, CXCL8, BAD,
NUP93, DIABLO, BID, SOD1, TGFB1, AKT1, BCL2L12, CDK1, FGF7, HGF, INPPL1, MIR184, APP, CASP7, SET, NLK, PTK2, STAT3, BIRC2, IL4, MAPK8, F2R, MYC, FOXO3, PRKCA,
MAPT, CHEK1, ABL1, MCL1, CERT1, PRKACA, GZMB, PSAP, CTSL, TNFSF10, FAU, FASLG, BCL2L1, ELANE, DFFB, CASP6, CD24, ITPR1, NFKB1, VEGFA, PSEN1, NUMA1, CRYAB, BBC3, MITF
